Organism: Homo sapiens
Source: Enrichr library TISSUES Curated 2025
Set type: genes or proteins expressed in a tissue or cell type
Resource: https://tissues.jensenlab.org/Search

Genes (40):
- ARHGAP5 (Rho GTPase activating protein 5)
- ARHGEF10L (Rho guanine nucleotide exchange factor 10 like)
- ARSL (arylsulfatase L)
- ATP6AP2 (ATPase H+ transporting accessory protein 2)
- CHMP6 (charged multivesicular body protein 6)
- CRYZ (crystallin zeta)
- DIAPH3 (diaphanous related formin 3)
- DOCK7 (dedicator of cytokinesis 7)
- EFHB (EF-hand domain family member B)
- ELAPOR2 (endosome-lysosome associated apoptosis and autophagy regulator family member 2)
- ENO1 (enolase 1)
- FOLR2 (folate receptor beta)
- GAL3ST1 (galactose-3-O-sulfotransferase 1)
- GFER (growth factor, augmenter of liver regeneration)
- HIKESHI (heat shock protein nuclear import factor hikeshi)
- METTL1 (methyltransferase 1, tRNA methylguanosine)
- MINDY4 (MINDY lysine 48 deubiquitinase 4)
- NAA60 (N-alpha-acetyltransferase 60, NatF catalytic subunit)
- OSTC (oligosaccharyltransferase complex non-catalytic subunit)
- P2RX5 (purinergic receptor P2X 5)
- PEAK1 (pseudopodium enriched atypical kinase 1)
- PGM1 (phosphoglucomutase 1)
- PLAU (plasminogen activator, urokinase)
- PLCD4 (phospholipase C delta 4)
- PNKD (PNKD metallo-beta-lactamase domain containing)
- POP5 (POP5 ribonuclease P/MRP subunit)
- REXO2 (RNA exonuclease 2)
- SERPINB7 (serpin family B member 7)
- SLC16A4 (solute carrier family 16 member 4)
- SLC30A4 (solute carrier family 30 member 4)
- SLCO3A1 (solute carrier organic anion transporter family member 3A1)
- TRIM46 (tripartite motif containing 46)
- ULK4 (unc-51 like kinase 4)
- WARS2 (tryptophanyl tRNA synthetase 2, mitochondrial)
- WDR77 (WD repeat domain 77)
- WDR81 (WD repeat domain 81)
- WDR83 (WD repeat domain 83)
- WNT5A (Wnt family member 5A)
- XRN1 (5'-3' exoribonuclease 1)
- ZFHX4 (zinc finger homeobox 4)

Gene set: NEPHRON
